GO term: protein-RNA sequence-specific adaptor activity
Species: Macaca mulatta
Database: Gene Ontology annotations
Description: A protein adaptor activity characterized by the capacity to selectively recognize and interact with RNA molecules in a sequence-specific manner. Entities possessing this activity typically exhibit discerning binding preferences for specific nucleotide sequences within RNA molecules, enabling the identification and engagement of distinct RNA motifs or structural elements. This function is integral to various biological processes, including RNA processing, transport, and regulatory mechanisms, contributing to the specificity and precision of cellular RNA-related activities.
Identifier: GO:0160134
Parent terms: is a protein-RNA adaptor activity
Aspect: molecular function
Evidence codes: IBA biological aspect of ancestor; IEA electronic annotation

Genes annotated directly (6):
- ZFP36L2 (ZFP36 ring finger protein like 2): enables, IBA
- RC3H2 (ring finger and CCCH-type domains 2): enables, IEA
- SRSF3 (serine and arginine rich splicing factor 3): enables, IEA
- RC3H1 (ring finger and CCCH-type domains 1): enables, IEA
- ZFP36 (ZFP36 ring finger protein): enables, IBA; IEA
- ZFP36L1 (ZFP36 ring finger protein like 1): enables, IBA
